Rickettsia prowazekii str. Madrid E: curated Gene Ontology annotations
Source: UniProt-GOA
Evidence codes: EXP inferred from experiment; IDA direct assay; ISS sequence or structural similarity

cytoplasm (cellular component, GO:0005737)
- dnaN (Beta sliding clamp): located in, ISS
- aatA (Probable aspartate/prephenate aminotransferase): located in, ISS

outer membrane-bounded periplasmic space (cellular component, GO:0030288)
- htrA (Probable periplasmic serine endoprotease DegP-like): located in, ISS

plasma membrane (cellular component, GO:0005886)
- RP883 (Protoporphyrinogen IX oxidase): located in, ISS
- yajC (Sec translocon accessory complex subunit YajC): located in, ISS
- tlcA (ADP,ATP carrier protein 1): part of, IDA PMID:1904433
- sdhA (Succinate dehydrogenase flavoprotein subunit): located in, ISS

2-methylisocitrate dehydratase activity (molecular function, GO:0047456)
- acnA (Aconitate hydratase A): enables, ISS

3-oxoacyl-[acyl-carrier-protein] reductase (NADPH) activity (molecular function, GO:0004316)
- fabG (3-oxoacyl-[acyl-carrier-protein] reductase FabG): enables, ISS

4 iron, 4 sulfur cluster binding (molecular function, GO:0051539)
- acnA: enables, ISS

5'-3' DNA helicase activity (molecular function, GO:0043139)
- dnaB (Replicative DNA helicase DnaB): enables, ISS

ATP hydrolysis activity (molecular function, GO:0016887)
- dnaB: enables, ISS

DNA polymerase activity (molecular function, GO:0034061)
- polA (DNA polymerase I): enables, ISS

L-aspartate:2-oxoglutarate transaminase activity (molecular function, GO:0004069)
- aatA: enables, ISS

L-glutamate:prephenate transaminase activity (molecular function, GO:0033854)
- aatA: enables, ISS

NAD binding (molecular function, GO:0051287)
- udg (UDP-glucose 6-dehydrogenase): enables, ISS

NAD+ binding (molecular function, GO:0070403)
- pntAA (NAD(P) transhydrogenase subunit alpha part 1): enables, ISS

NADP binding (molecular function, GO:0050661)
- fabG: enables, ISS

S-methyl-5-thioadenosine phosphorylase activity (molecular function, GO:0017061)
- pgeF (Peptidoglycan editing factor PgeF): enables, ISS

UDP-glucose 6-dehydrogenase activity (molecular function, GO:0003979)
- udg: enables, ISS

aconitate hydratase activity (molecular function, GO:0003994)
- acnA: enables, ISS

adenosine deaminase activity (molecular function, GO:0004000)
- pgeF: enables, ISS

dihydrolipoyllysine-residue succinyltransferase activity (molecular function, GO:0004149)
- sucB (Dihydrolipoyllysine-residue succinyltransferase component of 2-oxoglutarate dehydrogenase complex): enables, ISS

enoyl-[acyl-carrier-protein] reductase (NADH) activity (molecular function, GO:0004318)
- fabI (Enoyl-[acyl-carrier-protein] reductase [NADH] FabI): enables, ISS

identical protein binding (molecular function, GO:0042802)
- fabI: enables, ISS

isocitrate dehydrogenase (NADP+) activity (molecular function, GO:0004450)
- icd (Isocitrate dehydrogenase [NADP]): enables, ISS

lysine N-methyltransferase activity (molecular function, GO:0016278)
- RP027 (Uncharacterized protein RP027): enables, IDA PMID:24497633

mRNA 3'-UTR binding (molecular function, GO:0003730)
- acnA: enables, ISS

mRNA binding (molecular function, GO:0003729)
- acnA: enables, ISS

oxoglutarate dehydrogenase (succinyl-transferring) activity (molecular function, GO:0004591)
- sucA (2-oxoglutarate dehydrogenase E1 component): enables, ISS

peptidoglycan glycosyltransferase activity (molecular function, GO:0008955)
- mrcA (Penicillin-binding protein 1A): enables, ISS

phosphatidate cytidylyltransferase activity (molecular function, GO:0004605)
- cdsA (Phosphatidate cytidylyltransferase): enables, ISS

protein homodimerization activity (molecular function, GO:0042803)
- hemF (Oxygen-dependent coproporphyrinogen-III oxidase): enables, ISS

pyruvate, phosphate dikinase activity (molecular function, GO:0050242)
- ppdK (Pyruvate, phosphate dikinase): enables, ISS

serine-type D-Ala-D-Ala carboxypeptidase activity (molecular function, GO:0009002)
- mrcA: enables, ISS

serine-type endopeptidase activity (molecular function, GO:0004252)
- htrA: enables, ISS

succinate dehydrogenase (quinone) activity (molecular function, GO:0008177)
- sdhA: enables, ISS

superoxide dismutase activity (molecular function, GO:0004784)
- sodB (Superoxide dismutase [Mn/Fe]): enables, ISS

tRNA dihydrouridine synthase activity (molecular function, GO:0017150)
- dus (Probable tRNA-dihydrouridine synthase): enables, ISS

ATP transport (biological process, GO:0015867)
- tlcA: involved in, IDA PMID:16923893

fatty acid elongation (biological process, GO:0030497)
- fabI: involved in, ISS
- fabG: involved in, ISS

nucleobase-containing compound transport (biological process, GO:0015931)
- tlcE (ADP,ATP carrier protein 5): involved in, IDA PMID:16923893
- tlcD (ADP,ATP carrier protein 4): involved in, IDA PMID:16923893

propionate catabolic process (biological process, GO:0019543)
- acnA: involved in, ISS

symbiont-mediated perturbation of host cytoskeleton (biological process, GO:0052039)
- sca4 (Antigenic heat-stable 120 kDa protein): involved in, EXP PMID:21841197

tricarboxylic acid cycle (biological process, GO:0006099)
- acnA: involved in, ISS
